Phenotype: abnormal dental pulp canal morphology
Species: Mus musculus
Database: Mouse Genome Informatics, Mammalian Phenotype annotations of single-gene genotypes
Description: any structural anomaly of the portion of the dental pulp cavity within the root of a tooth
Identifier: MP:0030559
Synonyms: abnormal pulp canal morphology; abnormal radicular pulp morphology; abnormal root canal morphology; abnormal tooth pulp canal morphology
Parent terms: is a abnormal dental pulp morphology

Genes whose perturbation gives this phenotype (1):
- Cpne7 (copine VII): Cpne7<tm1Parkj>/Cpne7<tm1Parkj> PMID:38105557
